Organism: Homo sapiens
Source: Probes & Drugs

Targets (6):
- ALDH1A1 (aldehyde dehydrogenase 1 family member A1): biochemical pActivity 5.65
- GLI1 (GLI family zinc finger 1): biochemical pActivity 5.7
- LMNA (lamin A/C): biochemical pActivity 5.45
- MAPK1 (mitogen-activated protein kinase 1): biochemical pActivity 4.5
- RORC (RAR related orphan receptor C): biochemical pActivity 4.9
- TSHR (thyroid stimulating hormone receptor): biochemical pActivity 5.0

Compound: PD232090
